# L-leucine transmembrane transporter activity

Organism: Candida dubliniensis CD36
Source: Gene Ontology annotations
Aspect: molecular function
Evidence codes: IEA electronic annotation

Enables the transfer of L-leucine from one side of a membrane to the other. L-leucine is 2-amino-4-methylpentanoic acid.

Genes annotated directly (1):
- AGP3 (Agp3p): enables, IEA

Identifier: GO:0015190
Parent terms: is a neutral L-amino acid transmembrane transporter activity; is a L-amino acid transmembrane transporter activity; is a branched-chain amino acid transmembrane transporter activity
